periventricular stratum of p1B
Mus musculus (genes given as human orthologs), Harmonizome dataset Allen Brain Atlas Adult Mouse Brain Tissue Gene Expression Profiles

Set type: tissue
Association: gene-tissue associations by differential expression of gene across tissues
Measurement: gene expression by in situ hybridization

High expression (560):
ORAI1, GHSR, LRRC24, UCN, TWIST2, ASCC1, ATP13A1, NTN3, CCR8, FAM161A, PNLIPRP1, ZNF385A, TMEM40, TMX3, PSMB1, ARHGAP19, PAWR, OTOA, KRT32, CHDH, MROH6, POC1B, BAP1, NENF, POSTN,
DGKQ, CLSTN3, TTC39B, TAAR5, CHPF2, ZNF652, TPH1, PCDH11X, MRGPRD, SLC13A2, TNFRSF13C, CTBS, SARS1, AXDND1, PKHD1L1, CSNK1G3, BICD1, MLLT11, BBS4, PDCD2, CCNE1, PPTC7, GFRA1, GOT1, MON1B,
SETX, TUBB3, CPSF1, GMNC, LSS, EXOSC10, NEURL3, EIF3I, CNTRL, INTS3, SPIN4, POPDC1, ODAM, C18orf54, STARD10, CASTOR2, ESRRB, PGAM1, FAM8A1, AP3M1, VPS18, PEG3, GOT2, GYS2, TMEM61,
NFS1, PPP1R3D, PLOD1, DECR2, THADA, MAP2K3, POLE, RB1CC1, ZNF692, ANKRD24, RWDD3, MAP4K2, SPRED2, PADI4, TENT5A, IL1B, SS18, OSBPL9, ACMSD, CCER1, ZFP2, SLC4A3, COL4A2, MRPL3, KDM4C,
ALG14, HSPA9, EXOC1, FOXA2, ATG5, OR11H6, TMEM89, COX7A2L, GATAD1, NAP1L3, RLN3, RAPGEF6, ADAMTS16, POLR3A, IDH3G, IQCJ, FMO2, MRPL57, STAU2, TH, MGST2, DNAJA3, HK3, APEH, GLB1L,
HACD4, ANKS1A, TELO2, GRINA, CHCHD7, HEXD, PILRB, UBAP2, COL11A1, ACP6, TGFBR1, TBC1D16, PGRMC2, HSPBP1, SLC9B2, SNRPN, TBC1D5, XPO6, TBCE, RBPJ, CCDC66, CGREF1, NDUFC1, RIT2, HK1,
KIF3A, WDFY4, ATP1B1, SLC39A13, NOS3, SNX13, LRRC8B, N4BP3, OR51D1, ANG, KRIT1, LRCH2, VAMP2, RPS17, LTBP3, ARL2BP, RPAP1, TSPAN12, ADAMTS10, RUFY1, GSPT2, EPAS1, ELOVL6, GPX5, PARPBP,
ZFP62, NRG3, PCDHA3, PMVK, ZFYVE16, SCG5, SMCO1, MRM2, URM1, TIFA, PTP4A2, SNX6, IFT88, TMX2, ABRACL, TRAPPC12, USHBP1, XRCC3, WDCP, CCDC61, RFX7, EPB41L4A, CIDEA, CYP2C9, RAB11A,
TRIP11, EBF3, ACTL6A, DALRD3, USP31, TUBD1, LARP7, GLDN, PTBP2, RING1, WWP2, ARRDC3, TMED6, INPP5J, RCHY1, AICDA, LIMK2, ZNF43, AASDHPPT, CREBZF, SMG6, FAM161B, MAGEE1, PPT2, DDX3X,
DMBX1, ZMYM2, IKZF4, EIF1AX, ANKLE2, AGRN, TREM1, PATL2, CDH22, TRMT2B, NUDT12, VPS4B, ADCK1, LTAP1, SPSB2, DCSTAMP, RCN2, ARHGEF15, HPN, RASSF6, SPTSSB, AKAP8, DENND10, NLRP12, COBLL1,
UQCRC1, EXOSC5, RNF145, CCDC184, CLNK, NOVA1, BLTP1, SPMAP1, ANKRD55, CDH20, SKIC8, ZNF879, TTC21B, MRPL19, MALL, GLB1, MPZL1, HSDL1, STARD9, P2RY14, NIF3L1, ZBTB2, EGF, FOXA1, FARSB,
ZNF773, FUNDC1, ETV2, SNRNP48, CERT1, PXK, RHBDL2, LEFTY2, SPNS3, PCNP, NRIP2, DOHH, SNX33, PPP1R16A, OGFOD2, PPP1R3F, SLC46A2, EXOC3, ARHGEF40, RET, UGDH, USP40, PCDHA1, SEMA6C, NCAPH2,
WDR75, FAM120B, SHMT2, ZKSCAN2, LTA4H, CA13, CHFR, DNASE1, YARS2, BATF3, QNG1, MTF2, ZBTB21, VAPB, CACYBP, ALDOC, PDCL3, BIRC6, MTREX, FGGY, PDCD6, LRRCC1, SLC12A6, SNAP47, ARFGEF2,
FAU, PNPT1, VCP, GUSB, NCKAP1, PTCHD1, GPALPP1, MRPL4, TUBGCP3, COL16A1, ATPAF2, CR2, RBMS1, FXYD4, RBM45, FLNB, MAN1B1, PJA1, ASNSD1, NHS, SLX4IP, PARP4, GRK2, PLB1, VWA8,
VMO1, HCRTR2, UHMK1, DPH2, TRPA1, MARCHF1, ZIC3, ZNF605, PHEX, SSUH2, COLGALT1, FANCI, KDM5A, NPAS1, MTPAP, ELMOD2, KCNK9, USF3, MYBL1, C17orf67, OR1I1, UGT1A1, ZMAT3, WDHD1, ARHGEF6,
SEMA5B, TMEM127, UFL1, P2RY1, MROH1, C1QL2, MIA2, TUBGCP6, ABCC5, JAG1, DENND1B, MIX23, TAS2R31, PKLR, C17orf75, MTOR, TNNT2, AP2A1, NAGPA, RAC2, PLEKHM2, TAFAZZIN, IRF6, FNDC10, MCRIP1,
SERPINB4, LANCL3, NEK4, RTF1, TRIM56, SHCBP1, MSANTD1, KRTCAP2, OR2V2, USH2A, ZW10, MARK4, NDC80, DCTN1, ZNF622, COLEC10, CDC23, SOCS3, PHB2, PNOC, KIF21B, TNK2, IL1RN, HTT, CREB3,
SCN11A, KCNJ2, HSPE1, SEMA3D, C2orf68, ADH4, BIRC7, DNAH5, CMA1, GABRA1, PAIP2, HELQ, PCBP4, TM2D3, RAG2, SPPL2C, CMAS, BPNT2, ACADVL, LAMP3, PEBP1, ZNF804B, GMPS, XBP1, NDUFB7,
ZNF592, CEP126, PSTPIP2, CLPP, CYP27B1, MGAT2, AMBN, HDAC3, CDADC1, MORF4L2, OGDHL, HACL2, SNAPC2, CXCL2, CLEC10A, ELAVL3, PLIN1, PFKFB2, TMEM126A, SLC5A8, PREPL, ATP6V1G2, WIPF2, NOP10, ZNF665,
TM4SF1, TPP2, NTN4, VPS52, ADAM2, CERS2, LNPEP, TAB1, TMEM106A, UBA2, CDK10, TRIM29, HDAC6, BNIP2, OR6N1, FITM2, HMCN1, PPARGC1B, EN1, NSUN3, TMEM256, CREBRF, AKR7A2, HES2, SPG11,
TAS2R41, SACK1H, SLC22A23, ZNF410, PRSS21, TMEM260, SAV1, PACRG, CLIC6, ZFP30, BEGAIN, TMEM192, ZNF524, AMTN, CHD2, SLC2A2, PRPF18, VAMP7, DENR, SUPV3L1, SPO11, RPS24, RASSF8, IDE, PCID2,
ATF5, AGO1, NECTIN2, PDE7A, WTIP, GAST, BMERB1, NUP155, NSUN6, GPKOW, ZDHHC17, MRPS2, SLC35E3, TIMP4, BIRC2, ANTKMT, KRT15, CCT8L2, CCDC78, CEP128, NAA80, SLC6A3, SFN, SLC22A16, TP53,
CCDC126, HAPLN2, GEM, CCDC120, ATG9B, RUSC2, RBM41, MAST2, HCCS, HSPA4L

Low expression (616):
C1orf162, ROR2, NRXN1, ZC3H12B, TDRD3, TGM1, TMEM150B, HOXD4, SAMD8, PTGR1, SATB2, KLHL28, TRPM8, IL17RD, FBXO48, XKR7, RAPGEF3, ANO9, ADRA2A, RNF181, SLC25A45, ITPRIPL1, ATXN1, FAM162B, SLC6A2,
C3, STARD8, RBM28, SOX30, PRRG1, GPR88, ALG10, TIPE2, ATP23, PLEC, B3GALT2, MYOC, ECM2, LCP2, DDN, TEX55, TEX12, GPR143, SGCA, THBS2, ZFYVE26, CPN1, MAJIN, BCL2L10, MS4A5,
CCR3, SULT1B1, MOGAT1, SMPX, MINDY2, CYP4A22, TMEM88, GCAT, VSX1, UBA7, LIAT1, MMP23B, HOXB9, FCMR, HPSE, GNPDA2, ZNF322, CFL1, B4GALT2, SOST, PROKR2, PTK2B, SNX7, PLAG1, VASN,
GBP4, GGH, HAS1, CD28, C8G, GRK1, NASP, C2orf81, LXN, PRSS22, MFAP1, KRT34, CDKL3, FABP6, ESR2, SP6, RNF133, CORO1A, LARP4B, POLR2G, CIITA, TNFRSF1A, POU2AF2, GATA4, SPTY2D1,
TAAR2, PXDN, PLA2G2F, MTMR2, C19orf18, PLA2G4F, RPL37, ANKRD40, BRS3, PRP4K, NEUROD2, ZHX2, PRKD3, FITM1, SMAD3, LIMA1, ARFRP1, EVPL, LCMT2, RADX, TMEM107, DIRAS2, RBPJL, DDX46, ING4,
U2SURP, CFAP70, ALOX12, FGF8, PNKP, ARID3A, GPATCH8, TXLNB, MYF5, DIPK2A, GPR63, TLR6, TERT, BCL9L, NFKBID, NEK6, RTL4, PARD3B, IL24, ZNF780B, C1QA, HYCC1, IDO2, KRT25, CPLX4,
S100A5, RAI2, FBXO17, WWC1, MAS1, VEGFC, GGT6, SLK, CERS6, CCL13, DELE1, NUDT9, MTX1, CYP1B1, MALSU1, IL2RA, INSM2, RS1, ADGRD1, TBX19, ZNF362, PCDHGC5, MARK2, DEF6, SMARCAD1,
SLC26A4, CITED2, TPX2, KRTAP13-2, AEBP1, BRMS1, C1orf198, HOGA1, CTDSPL, TSPO2, TMEM37, INO80C, SLC3A2, ASB12, ZCCHC8, GTF3C4, SLC30A2, XAF1, SLC13A4, EDARADD, THRSP, DHDH, ZCCHC3, NIBAN2, SEC14L3,
DNAL1, SELENOK, MYBPC3, RNASE1, TAOK3, C2CD4A, RBM20, NMUR1, GLP2R, KLK7, SNTA1, MEGF10, RASL10A, GAPDHS, IFI44L, MYL2, GATB, PLXND1, CREB3L2, CCDC106, NRN1L, USP1, PWWP2B, ESRP1, PAX2,
ROCK1, SP2, CDC42SE2, ZNF48, RNF126, THAP11, TCEAL5, NXN, MYBL2, MAPKAPK3, ZNF583, PLA2G4D, CNEP1R1, SHLD2, PCDHB15, AP4S1, GPR183, MCM5, TKTL1, NAPA, NR1D1, GAS7, SPATA19, SERTAD2, HOXB2,
C5orf47, GPR22, CCHCR1, CCT6B, SERINC2, CNKSR2, PARP14, NANS, PLA2G5, TMEM121B, C16orf86, CPLX3, CLEC4M, ERN1, CLEC6A, CSRP2, H2AC25, SF3B5, CLIP1, TBR1, NFXL1, PDLIM4, MARCHF10, TOR3A, CEP95,
HHIPL1, NSD1, UBE2B, RNASE4, MAMDC2, ACER1, GPR137C, CCDC166, PRSS27, TUFM, TMEM144, HSF5, COXFA4L3, NEMP2, MST1R, PEX11G, SLC44A1, BRME1, ALS2CL, PODN, WDR76, DHRS3, ITPRIP, SPIN1, PGGT1B,
PXMP2, CYB5D2, DPEP1, HOXD3, CCDC12, S100A14, ECD, PI16, GTF2H1, TRH, ITIH1, ZNF282, ADGRF3, CATSPERD, PATL1, UBQLN3, NOTCH2, FTSJ1, MRPS21, COX18, IKZF5, SLC44A4, GDI2, VNN1, NCKAP1L,
MAOA, SERPINE1, TIGD5, DUSP4, CCPG1, FXN, SERPINA10, USP27X, ARHGEF9, BORCS8, RDH16, SSC5D, OR13J1, ADRB2, SACK1E, PHYHIP, MTPN, BET1L, NUMB, RAP2B, MTIF3, CALML4, PDS5B, ZBED3, MRTFB,
RSPH6A, LCN12, GOLGA2, TRIB1, PCLAF, ACE2, PRSS46P, OC90, CCL20, TMCO5A, RAB40B, HSPB1, EPHX1, CD93, PIGA, ISG15, SIGLEC10, GTF2E2, SEPTIN6, RGS20, KHDRBS1, LOC100129520, ULK4, ZBTB24, UBE2R2,
ATF7IP2, LIPI, POLI, SFTPD, RRAGD, HELZ, CLN6, LOC646862, KIF3B, PI15, TMEM52B, GARIN5B, ELOVL3, SOWAHA, SEC22A, REEP6, CXorf65, CDCA5, RFC4, CCR1, AP3S1, TGM5, PFN4, SLC66A1, CDKN2AIP,
SCRG1, TSSK4, RBP1, CTDNEP1, GIT1, LUC7L, CKMT2, METTL14, CD40LG, ADAMTSL1, ZBTB39, RPUSD4, ETV1, DYNLRB2, FMOD, TP53I11, ALKBH5, MRPL27, CLDN4, LCAT, CASS4, STN1, SUGCT, SIX1, MANBAL,
PARP3, GPR152, PTH, ZNF420, ELL3, MIER2, TMEM132D, POLR3D, CCR10, PAX1, FOSL2, FNDC3B, SMARCE1, ECRG4, CFTR, TPK1, METTL24, MAGEA11, FAT4, LPAR4, MRPL55, APEX2, OR13A1, C8orf74, LGALS4,
TNFRSF25, CD302, C11orf86, MIEN1, ARL15, OR4K1, TNNT3, ADGRG7, CFAP221, RBBP8, MOCS3, TRAPPC1, KLF10, UTS2R, TMEM102, ABCE1, LOC152586, RNF182, LRRC39, ATP6AP1, FKBP14, BSND, SPHK2, NOL8, CCDC9B,
TMED7, GATA6, DVL2, DCAKD, NAT2, ARPP19, MB21D2, INF2, DUSP5, ORC1, POLR3C, SLC16A2, CBLL1, LRFN4, FKBP8, TLR7, CIZ1, CCNA1, HCK, JARID2, TCP11X2, RUNDC1, SHB, NAPRT, PPP1R3G,
NUP37, SLC34A3, ZP1, NLRX1, PPEF1, CDC26, XYLB, NPAS4, MFSD8, KLC3, MYO7A, BCL2L14, RUNX1T1, DPP7, IL25, RBM47, GFY, ITGA1, PSMD10, TTLL6, C1orf52, CFAP53, PHF13, USP36, GNA13,
SACK1F, PRXL2A, SIPA1L1, KRT76, DENND4C, TBCK, CYP4F12, TACC3, NME4, GRXCR2, HCFC1R1, SMCR8, IHH, MRPL40, DRC5, WDR41, ZC3H18, ACOT1, EDNRB, FAM81A, HACL1, MNT, TSPAN15, GLI2, PXN,
CPS1, DHX57, BICDL2, KPLCE, PAX5, CCDC60, MICAL2, GFI1, HSPB2, IGF2BP3, SF3B3, TENM4, VGLL3, KCNK6, ROMO1, ADORA2A, SLC16A7, CAPN3, IFNG, KLHL6, MACROD1, DMAC1, IFI16, FOXC1, SLC25A38,
CXCR3, ARF4, KIF17, SMIM3, SLC15A2, FGF9, RAB5B, WWC2, LYSMD1, LOC100506944, SPATA3, POFUT1, SERPINA6, LAMB3, MS4A2, HFE, HADH, SLC26A11, ANAPC11, RGL3, FBXL20, PPP1R14B, APBA2, C2CD3, ST3GAL2,
CRY1, CLDN8, PCCA, TJP1, CD3E, MARS1, ADAMTS14, KIF2B, CAMKK2, STOX1, PLCH2, AHR, GNRH1, ZMYND10, PLA2G15, EYA2
